Organism: Mus musculus
Source: miEAA, miRWalk GO mature

microRNAs (36):
mmu-miR-103-3p mmu-miR-107-3p mmu-miR-122-5p mmu-miR-124-3p mmu-miR-136-5p mmu-miR-140-5p mmu-miR-141-3p mmu-miR-149-5p mmu-miR-15a-5p mmu-miR-16-5p mmu-miR-17-5p mmu-miR-181a-5p mmu-miR-184-3p mmu-miR-19b-3p mmu-miR-200a-3p mmu-miR-23a-3p mmu-miR-23b-3p mmu-miR-24-3p mmu-miR-26a-5p mmu-miR-27b-3p mmu-miR-297a-5p mmu-miR-29a-3p mmu-miR-29b-3p mmu-miR-301b-3p mmu-miR-30e-5p
mmu-miR-31-5p mmu-miR-324-3p mmu-miR-340-5p mmu-miR-34b-5p mmu-miR-362-5p mmu-miR-425-5p mmu-miR-451a mmu-miR-541-5p mmu-miR-758-3p mmu-miR-7b-5p mmu-miR-9-5p

microRNA set: GO0090263 positive regulation of canonical wnt receptor signaling pathway
